Disease: spermatic cord torsion
Species: Drosophila melanogaster
Database: Alliance of Genome Resources disease annotations
Description: The twisting of the SPERMATIC CORD due to an anatomical abnormality that left the TESTIS mobile and dangling in the SCROTUM. The initial effect of testicular torsion is obstruction of venous return. Depending on the duration and degree of cord rotation, testicular symptoms range from EDEMA to interrupted arterial flow and testicular pain. If blood flow to testis is absent for 4 to 6 h, SPERMATOGENESIS may be permanently lost.
Identifier: DOID:11996
Synonyms: spermatic cord torsions; testicular torsion; testicular torsions; torsion of testicle; torsion of testicular cord; torsion of testis
Parent terms: is a testicular disease; is a male reproductive system disease
Evidence codes: IEA electronic annotation

Associated genes (3):
- Dcp-1 (Death caspase-1): marker via orthology, IEA based on Casp3 (Rno)
- Decay (Death executioner caspase related to Apopain/Yama): marker via orthology, IEA based on Casp3 (Rno)
- Drice (Death related ICE-like caspase): marker via orthology, IEA based on Casp3 (Rno)
